GO term: GTPase activator activity
Species: Danio rerio
Database: Gene Ontology annotations
Description: Binds to and increases the activity of a GTPase, an enzyme that catalyzes the hydrolysis of GTP.
Identifier: GO:0005096
Synonyms: GAP activity
Parent terms: is a enzyme activator activity; is a GTPase regulator activity
Aspect: molecular function
Evidence codes: IBA biological aspect of ancestor; IDA direct assay; IEA electronic annotation; ISS sequence or structural similarity

Genes annotated directly (4):
- arhgap19 (Rho GTPase activating protein 19): enables, ISS; IBA
- plcd4a (phospholipase C, delta 4a): enables, IDA PMID:28463110
- rgs8 (regulator of G protein signaling 8): enables, ISS; IBA
- srgap2 (SLIT-ROBO Rho GTPase activating protein 2): enables, ISS; IBA

Genes annotated directly: enables, IEA (95):
abr, acap1, acap3a, adap2, agfg1a, agfg1b, als2a, als2b, ankrd27, arap1, arap1a, arap2, arap3, arfgap1, arhgap12b, arhgap18, arhgap20b, arhgap21a, arhgap22a, arhgap22b, arhgap23b, arhgap27l, arhgap36, arhgap40, arhgap44b,
arhgap46b, arhgap9, arhgef1, asap1b, asap2a, asap2b, asap3, chn2, depdc5, dlc1, dock3, dock4b, ect2, fam13a, fam13b, gapvd1, git2a, git2b, inpp5b, myo9aa, myo9ab, myo9b, myo9bl, nf1b, ocrl,
ophn1, pik3r1, pik3r3b, rabep1, rabep2, rabgap1, rabgap1l, rabgef1, ralgapa1, ralgapb, rangap1b, rap1gap2b, rap1gapl, rasa3, rasa4, rasal1a, rgs14b, rin1a, rin1b, rin2a, rin2b, rin3, rinl, sgsm1b, sgsm2,
sh3bp1, si:ch1073-416j23.1, si:dkey-11e23.9, si:dkey-219e20.2, si:dkey-33c9.6, si:dkey-91m11.5, si:dkeyp-23e4.3, sipa1, sipa1l2a, smcr8a, smcr8b, stard13a, syde2, tagapb, tbc1d10ab, tbc1d10b, tbc1d10c, tbcd, vps9d1, zgc:63863

Genes annotated directly: enables, IBA (46):
arhgap29b, cfap77, dab2ipa, dab2ipb, deptor, evi5a, grtp1a, iqgap2, llgl1, llgl2, prex2, rasal2, rasal3, rgs1, rgs11, rgs17, rgs18, rgs19, rgs2, rgs7a, rgs9a, sec23a, sec23b, sgsm3, si:ch211-196h16.12,
si:ch211-288d18.1, si:dkey-238d18.4, si:dkeyp-19e1.3, si:dkeyp-97e7.9, stxbp5a, stxbp5l, syngap1a, syngap1b, tbc1d12a, tbc1d12b, tbc1d14, tbc1d15, tbc1d2, tbc1d22b, tbc1d25, tbc1d5, tbc1d7, tbc1d8b, tbc1d9, tbck, usp6nl

Genes annotated directly: enables, IEA; IBA (34):
sipa1l3, sgsm1a, rab3gap1, zgc:162872, ralgapa2, smap1, git1, rap1gap2a, rgs12b, arhgap17b, acap2a, srgap1a, garnl3, agap2, agap3, bcr, asap1a, arhgap17a, agap1, tsc2, rap1gapb, sipa1l2b, arhgap20, unm_sa1614, sipa1l1,
rgs12a, rp2, tagapa, rasa2, arfgap2, arhgap44a, rgs14a, arhgap42a, arhgap42b

Genes annotated directly: enables, IBA; IEA (33):
- arhgap11a (Rho GTPase activating protein 11A)
- arhgap12a (Rho GTPase activating protein 12a)
- arhgap15 (Rho GTPase activating protein 15)
- arhgap21b (Rho GTPase activating protein 21b)
- arhgap23a (Rho GTPase activating protein 23a)
- arhgap24 (Rho GTPase activating protein 24)
- arhgap25 (Rho GTPase activating protein 25)
- arhgap27 (Rho GTPase activating protein 27)
- arhgap29a (Rho GTPase activating protein 29a)
- arhgap30 (Rho GTPase activating protein 30)
- arhgap31 (Rho GTPase activating protein 31)
- arhgap32a (Rho GTPase activating protein 32a)
- arhgap32b (Rho GTPase activating protein 32b)
- arhgap33 (Rho GTPase activating protein 33)
- arhgap35a (Rho GTPase activating protein 35a)
- arhgap35b (Rho GTPase activating protein 35b)
- arhgap39 (Rho GTPase activating protein 39)
- arhgap45a (Rho GTPase activating protein 45a)
- arhgap45b (Rho GTPase activating protein 45b)
- arhgap4b (Rho GTPase activating protein 4b)
- arhgap5 (Rho GTPase activating protein 5)
- evi5b (ecotropic viral integration site 5b)
- evi5l (ecotropic viral integration site 5 like)
- gmip (GEM interacting protein)
- nf1a (neurofibromin 1a)
- rasa1a (RAS p21 protein activator (GTPase activating protein) 1a)
- rasa1b (RAS p21 protein activator (GTPase activating protein) 1b)
- si:ch211-247j9.1 (si:ch211-247j9.1)
- srgap3 (SLIT-ROBO Rho GTPase activating protein 3)
- stard13b (StAR related lipid transfer domain containing 13b)
- stard8 (StAR related lipid transfer domain containing 8)
- tbc1d10aa (TBC1 domain family, member 10Aa)
- zgc:153345 (zgc:153345)
